Organism: Mus musculus
Source: Mouse Genome Informatics, Mammalian Phenotype annotations of single-gene genotypes

Genes whose perturbation gives this phenotype (1):
- Foxs1 (forkhead box S1): Foxs1<tm1Kmor>/Foxs1<tm1Kmor> PMID:18288644; Foxs1<tm1Kmor>/Foxs1<+> PMID:18288644

Phenotype: testicular hemorrhage
bleeding into one or both testes
Identifier: MP:0031138
Synonyms: intratesticular haemorrhage; intratesticular hemorrhage; testes haemorrhage; testes hemorrhage; testicular haemorrhage
Parent terms: is a internal hemorrhage; is a genital hemorrhage; is a abnormal testis physiology
